GO term: guanyl-nucleotide exchange factor activity
Species: Escherichia coli K-12
Database: Gene Ontology annotations
Description: Stimulates the exchange of GDP to GTP on a signaling GTPase, changing its conformation to its active form. Guanine nucleotide exchange factors (GEFs) act by stimulating the release of guanosine diphosphate (GDP) to allow binding of guanosine triphosphate (GTP), which is more abundant in the cell under normal cellular physiological conditions.
Identifier: GO:0005085
Synonyms: GDP-dissociation stimulator activity; GDS; GEF; guanyl-nucleotide release factor activity; guanyl-nucleotide releasing factor; Rho guanine nucleotide exchange factor
Parent terms: is a GTPase regulator activity
Aspect: molecular function
Evidence codes: IDA direct assay

Genes annotated directly (1):
- tsf (protein chain elongation factor EF-Ts): enables, IDA PMID:11772013

Complexes and other annotated entities (1):
- Elongation Factor TU-TS, tufB variant: enables, IDA PMID:11772013
